Set: ATP-dependent RNA helicase DEAD-box, conserved site
Species: Homo sapiens
Database: Harmonizome dataset InterPro Predicted Protein Domain Annotations
Link: https://www.ebi.ac.uk/interpro/entry/IPR000629
Set type: protein domain
Association: protein-protein domain associations by sequence similarity to domain signatures
Measurement: association by computational motif search

Genes (27):
- CETN1 (centrin 1)
- CETN2 (centrin 2)
- DDX10 (DEAD-box helicase 10)
- DDX17 (DEAD-box helicase 17)
- DDX18 (DEAD-box helicase 18)
- DDX20 (DEAD-box helicase 20)
- DDX23 (DEAD-box helicase 23)
- DDX24 (DEAD-box helicase 24)
- DDX27 (DEAD-box helicase 27)
- DDX31 (DEAD-box helicase 31)
- DDX3X (DEAD-box helicase 3 X-linked)
- DDX3Y (DEAD-box helicase 3 Y-linked)
- DDX4 (DEAD-box helicase 4)
- DDX42 (DEAD-box helicase 42)
- DDX43 (DEAD-box helicase 43)
- DDX46 (DEAD-box helicase 46)
- DDX47 (DEAD-box helicase 47)
- DDX49 (DEAD-box helicase 49)
- DDX5 (DEAD-box helicase 5)
- DDX51 (DEAD-box helicase 51)
- DDX53 (DEAD-box helicase 53)
- DDX54 (DEAD-box helicase 54)
- DDX55 (DEAD-box helicase 55)
- DDX6 (DEAD-box helicase 6)
- EIF4A1 (eukaryotic translation initiation factor 4A1)
- EIF4A2 (eukaryotic translation initiation factor 4A2)
- EIF4A3 (eukaryotic translation initiation factor 4A3)
